Relations of Homo sapiens MORF4 in MSigDB transcription factor motif sets, through Pathway Commons

MORF4 has its expression controlled by FOXF2; FOXO4; GCM1; LEF1; NF1; PITX2; POU3F1.